Organism: Rattus norvegicus
Source: Gene Ontology annotations
Aspect: cellular component
Evidence codes: IDA direct assay

Genes annotated directly (1):
- Arpc3 (actin related protein 2/3 complex, subunit 3): located in, IDA PMID:10797548

GO term: growth cone leading edge
That part of the growth cone which represents the distal part of the structure.
Identifier: GO:0061850
Parent terms: is a cell leading edge; part of peripheral region of growth cone
